# Ganglioside GQ1c (d18:0/18:0)

Organism: Homo sapiens
Source: Harmonizome dataset HMDB Metabolites of Enzymes
Set type: metabolite
Association: protein-metabolite associations by manual literature curation
Measurement: association by literature curation

Genes (39):
- B3GALT5 (beta-1,3-galactosyltransferase 5)
- B3GNT5 (UDP-GlcNAc:betaGal beta-1,3-N-acetylglucosaminyltransferase 5)
- CD1A (CD1a molecule)
- CD1B (CD1b molecule)
- CD1C (CD1c molecule)
- CD1D (CD1d molecule)
- CD1E (CD1e molecule)
- CPTP (ceramide-1-phosphate transfer protein)
- GBA2 (glucosylceramidase beta 2)
- GBGT1 (globoside alpha-1,3-N-acetylgalactosaminyltransferase 1 (FORS blood group))
- GLTP (glycolipid transfer protein)
- GLTPD2 (glycolipid transfer protein domain containing 2)
- GM2A (ganglioside GM2 activator)
- GPAA1 (glycosylphosphatidylinositol anchor attachment 1)
- LBP (lipopolysaccharide binding protein)
- NPC2 (NPC intracellular cholesterol transporter 2)
- PIGA (phosphatidylinositol glycan anchor biosynthesis class A)
- PIGB (phosphatidylinositol glycan anchor biosynthesis class B)
- PIGC (phosphatidylinositol glycan anchor biosynthesis class C)
- PIGF (phosphatidylinositol glycan anchor biosynthesis class F)
- PIGG (phosphatidylinositol glycan anchor biosynthesis class G (EMM blood group))
- PIGH (phosphatidylinositol glycan anchor biosynthesis class H)
- PIGK (phosphatidylinositol glycan anchor biosynthesis class K)
- PIGL (phosphatidylinositol glycan anchor biosynthesis class L)
- PIGM (phosphatidylinositol glycan anchor biosynthesis class M)
- PIGN (phosphatidylinositol glycan anchor biosynthesis class N)
- PIGO (phosphatidylinositol glycan anchor biosynthesis class O)
- PIGP (phosphatidylinositol glycan anchor biosynthesis class P)
- PIGQ (phosphatidylinositol glycan anchor biosynthesis class Q)
- PIGS (phosphatidylinositol glycan anchor biosynthesis class S)
- PIGT (phosphatidylinositol glycan anchor biosynthesis class T)
- PIGU (phosphatidylinositol glycan anchor biosynthesis class U)
- PIGV (phosphatidylinositol glycan anchor biosynthesis class V)
- PIGW (phosphatidylinositol glycan anchor biosynthesis class W)
- PIGX (phosphatidylinositol glycan anchor biosynthesis class X)
- PIGY (phosphatidylinositol glycan anchor biosynthesis class Y)
- PIGZ (phosphatidylinositol glycan anchor biosynthesis class Z (Gwada blood group))
- PLEKHA8 (pleckstrin homology domain containing A8)
- PLEKHA8P1 (pleckstrin homology domain containing A8 pseudogene 1)

Link: http://www.hmdb.ca/metabolites/HMDB11935
